Disease: hypercalcemia
Species: Saccharomyces cerevisiae S288C
Database: Alliance of Genome Resources disease annotations
Description: Abnormally high level of calcium in the blood.
Identifier: DOID:12678
Synonyms: hypercalcemia disease; hypercalcemias; Milk Alkali Syndrome
Parent terms: is a calcium metabolism disease; is a Water-Electrolyte Imbalance
Child terms with annotated genes: familial hypocalciuric hypercalcemia (3)
Evidence codes: IMP mutant phenotype; ISS sequence or structural similarity

Associated genes (1):
- TRM5 (tRNA (guanine) methyltransferase): implicated, IMP PMID:26189817; ISS based on TRMT5 (Hsa) PMID:26189817

Further genes annotated to more specific terms (3):
- APS2 (Aps2p)
- GPA1 (guanine nucleotide-binding protein subunit alpha)
- GPA2 (guanine nucleotide-binding protein subunit alpha)
